Organism: Homo sapiens
Source: miEAA, NPInter precursor

microRNAs (1):
hsa-mir-210

microRNA set: RP11-344P13.1
